Organism: Homo sapiens
Source: Gene Ontology annotations
Aspect: biological process
Evidence codes: IBA biological aspect of ancestor; IEA electronic annotation; ISS sequence or structural similarity; NAS non-traceable author statement; TAS traceable author statement

Genes annotated directly (5):
- CTSA (cathepsin A): involved in, TAS PMID:20176123
- GFAP (glial fibrillary acidic protein): involved in, TAS PMID:20176123; ISS; IBA; IEA
- EEF1A2 (eukaryotic translation elongation factor 1 alpha 2): involved in, NAS PMID:20797626
- ATP13A2 (ATPase cation transporting 13A2): involved in, TAS PMID:22885599
- EEF1A1 (eukaryotic translation elongation factor 1 alpha 1): involved in, NAS PMID:20797626

Further genes annotated to more specific terms (3):
- SNCA (synuclein alpha)
- SNRNP70 (small nuclear ribonucleoprotein U1 subunit 70)
- PLK3 (polo like kinase 3)

GO term: regulation of chaperone-mediated autophagy
Any process that modulates the frequency, rate or extent of chaperone-mediated autophagy.
Identifier: GO:1904714
Parent terms: is a regulation of autophagy; is a regulation of protein catabolic process
Regulates: regulates chaperone-mediated autophagy
Child terms with annotated genes: negative regulation of chaperone-mediated autophagy (3); positive regulation of chaperone-mediated autophagy (1)
